Organism: Homo sapiens
Source: Harmonizome dataset GeneRIF Biological Term Annotations
Set type: biological term
Association: gene-biological term associations from literature-supported statements describing functions of genes
Measurement: association by literature curation

Genes (337):
ABCA5, ABCB1, ABCC4, ADAM15, ADAMTS13, ADORA2A, AGER, AGTR1, AGTR2, AKR1B1, ALDH1A1, AMPH, AP1B1, AP2A1, AP2A2, AP2B1, APBB1, APCS, APH1A, APLP2, APOD, APOE, APP, AQP1, AQP4,
ARF5, ARPC2, ARPP19, ATP6V1H, AVP, AZGP1, BACE1, BACE2, BDNF, BECN1, BEST2, BIN1, BLM, C4BPA, CA1, CADM3, CALB2, CAMK2A, CAND1, CAST, CBR1, CBR3, CCL2, CCN2, CD163,
CDK5R1, CHMP2B, CHRM2, CHRNA4, CIAPIN1, CIZ1, CLSTN1, CLSTN3, CLTCL1, CNR1, CNR2, CNTNAP1, COL18A1, CREM, CRYAB, CSRP1, CST3, CTSK, CXCL12, CXCL8, CYP2E1, DAG1, DBH, DDR1, DDX10,
DECR1, DKK1, DNAJB1, DNM1L, DNM2, DNMT1, DNMT3B, DOP1B, DPYSL3, DYRK1A, E2F1, EEF1A1, EIF4A2, EIF4E, ELAVL1, ENO2, ERBB2, ERLIN2, ERVW-1, EVPL, EZR, F2, F2RL1, FABP3, FABP7,
FMR1, FOS, FUS, FYN, GABBR1, GABRA2, GAD1, GBA1, GBF1, GDNF, GFAP, GFRA1, GJA1, GLS, GLUD1, GLUD2, GMFB, GNAI1, GOT1L1, GPI, GRIN1, GRIN2A, GRIN2B, GSAP, GSK3B,
GSTM3, H2BC13, H2BC14, HBEGF, HIP1, HNRNPA2B1, HNRNPDL, HPCAL1, HPRT1, HSD17B10, HSP90AA1, HSP90AA5P, HSPA12B, HSPA1A, HSPA4, HSPA8, HSPB1, HTR1A, HTR1B, HTR2A, HTR2C, HTT, ID2, IDO1, IFNG,
IGF1, IGF1R, IGF2, IGF2R, IGSF8, IL4, IMMT, INSR, INTS6, ITGB2, ITM2B, KEAP1, L1RE1, LDHA, LGALS1, LIPA, LOC643387, LRP6, LRRK2, LTF, MAG, MAP1LC3A, MAPK14, MAPT, MARK1,
MARK4, MAST4, MBP, MDH1, MDM2, MEF2D, MET, MGAT3, MIR205, MMP14, MPO, MST1R, MTOR, MYH15, NAXE, NCDN, NDE1, NDEL1, NDRG2, NDUFS1, NDUFS3, NEGR1, NGF, NGFR, NME1,
NME2, NOC3L, NOS3, NOTCH1, NPC1, NPY, NRTN, NTNG1, NTRK2, OGG1, OLIG2, OPRM1, OTC, PARK7, PDE8B, PDGFD, PDGFRB, PDLIM5, PDYN, PGD, PHGDH, PIN1, PKNOX1, PLCH1, PLP2,
PMCH, POMC, PPP1R1B, PPP3CA, PPP3CC, PRDX2, PRDX4, PRKACA, PRKN, PRND, PRNP, PRPH, PRRT2, PSAT1, PSEN1, PTGES2, PTGES3, PTGS2, PTPN5, RAB6A, RAN, RANBP9, RASD2, RELN, REST,
RHOA, RPH3A, RTN3, S100B, SCN5A, SCRN1, SDHA, SEMA5A, SEPTIN2, SGK1, SH3GL1, SHBG, SHH, SHMT1, SIRPB1, SLC25A13, SLC30A1, SLC30A3, SLC30A4, SLC30A5, SLC30A6, SLC30A7, SLC3A2, SLC40A1, SLC6A2,
SLC7A1, SLC7A2, SLC7A3, SLC9A6, SLC9A9, SMURF1, SNAP25, SNCA, SOD1, SOD2, SORL1, SPP1, SPTB, SRRM4, STC1, STIM1, STIM2, STIP1, STMN1, STX1A, STX1B, STXBP1, SYN3, SYPL2, SYT1,
TANC2, TARDBP, TBP, TCFL5, TCP1, TDO2, TDRD1, TGFBR2, THBS1, TMED10, TNF, TNFAIP1, TNFRSF1A, TNFRSF1B, TOR1A, TP73, TPPP, TRAF6, TRPV4, TSPY1, TUBA4A, TUBA4B, TUBB, TUBB1, TUBB2A,
TUBB4B, UCHL1, UNC5B, USP14, VCAN, VCP, VEGFA, VGF, VSNL1, WASL, YY1, ZEB2

Gene list: brains
